Organism: Rattus norvegicus
Source: Alliance of Genome Resources disease annotations
Evidence codes: IEA electronic annotation

Associated genes (1):
- Atp5po (ATP synthase peripheral stalk subunit OSCP): implicated via orthology, IEA based on ATP5PO (Hsa)

Disease: mitochondrial complex V (ATP synthase) deficiency nuclear type 7
A mitochondrial complex V (ATP synthase) deficiency that has material basis in homozygous or compound heterozygous mutation in the ATP5PO gene on chromosome 21q22.11.
Identifier: DOID:0070464
Synonyms: ATP5PO-RELATED CONDITION; MC5DN7
Parent terms: is a autosomal recessive disease; is a mitochondrial complex V (ATP synthase) deficiency
